TAL1 (TAL bHLH transcription factor 1, erythroid differentiation factor) (part 6 of 10)
Homo sapiens, GTRD 20.06

Method: at least one ChIP-seq meta-cluster of the factor in the promoter, -1000 to +100 bp from the transcription start site

Bound genes, continued:
FANCA, RRN3P1, RUSC1, TC2N, SLC25A33, KDM1B, RN7SL262P, UBQLN2, AL034347.1, MAP7, CRIM1, AC087276.3, ENSG00000216352, AL353593.1, MIR4505, SEC23A, RNU1-15P, TMTC1, AP006623.1, RIMS4, RNA5SP208, GMIP, AC011939.2, ENSG00000224161, APOOL,
ENSG00000223982, POLR2K, CPAP, FCF1, DRC8, OR7A5, ENSG00000278388, ISY1-RAB43, CLCN4, ZSCAN32, BMI1, ROR1, TMEM214, SALL4, C7orf57, CLVS1, AL139161.1, GGTLC1, ENSG00000258790, PORCN, MT1E, ENSG00000181222, AC004080.2, ATP6V1G2, ANKS3,
ASIC2, AF111167.1, DPF1, ZNF775, RN7SKP260, OR10T2, AC026124.2, RN7SL860P, TIGD5, PTRH1, AL024474.2, GNAS-AS1, DOCK11, FEM1A, NAGA, ENSG00000227755, SMARCAL1, RAB11B, FLRT2-AS1, ENSG00000249333, SDF4, ENSG00000262304, ITFG2-AS1, ENSG00000237017, TEX14,
LINC01929, RN7SL2, AC025437.3, ENSG00000226964, FBXO36, C19orf53, PHYKPL, RNA5SP234, OR4C9P, CPTP, CABIN1, MYO1F, ENSG00000232963, CRMP1, MIR548AU, PHF2, ATAD1, SNORD18B, GLRX3, TIRAP, RNU6-403P, WASHC3, ZNF470, MB, AL139099.1,
FXN, JMY, LINC01399, ENSG00000262067, RCN1, RNU6-356P, PRPF39, ENSG00000259572, ENSG00000230796, AL137078.2, ENSG00000257302, ZNF702P, ENSG00000281873, ST20-MTHFS, RUSF1, TREML2, LINC02526, ZXDC, AC084024.1, FICD, PDP1, FAM47E, CCDC12, ATP8B4, EVI5,
AP001978.1, ZNF7, AK6, RNA5SP507, AL121944.1, SERPING1, MLIP-IT1, CLTA, RNU2-56P, DNMT3B, ENSG00000259725, PASD1, RNA5SP21, SMNDC1, PF4, AZI2, TTF1, PROC, RPS27AP6, MSL3, ENSG00000240163, EPB41L4B, AC104083.1, RTN4, ZNF239,
ENSG00000255073, WDR5, MCTP1, RNU1-22P, AL353622.2, PHGR1, CCDC33, AC004551.1, MIR8062, ZNF557, MT-CO1, NKAIN3, LINC02363, ZNF630, LIMA1, GABRA4, LIPG, ZFY, BABAM2, ZNF850, ENSG00000240291, RFX4, ENSG00000241622, C3orf62, ENSG00000232096,
IPCEF1, FTCD, TET3, CPSF3, EIF2AK3-DT, CDIPT, C2CD2, LAP3P2, BRD9P2, BSN-DT, MAP3K7CL, LINC00200, MIR3136, RGS18, CHERP, EIF4B, TMEM33, SESN2, LOC107985101, FGFBP3, AC009120.2, CDR2, ENSG00000225632, AC024603.1, ADRM1,
RN7SKP15, CCNYL7, RAE1, STMN3, SIRT3, OR2B3, RAG2, RIOK1, H2BC10, ALAD, KIAA1671, IGHV3-13, LOC100996437, ENSG00000274823, IL11, WDR86-AS1, COX5B, FNTB, GAL3ST2, SLAIN2, LOC101929698, CLEC12A, ENSG00000283620, ENSG00000277469, MIR4697HG,
ENSG00000280135, AL109945.1, ENSG00000235013, GNB5, MIR221, RHPN1-AS1, AC022706.1, PBX2, TPT1P3, DLEU2, ENSG00000237663, ENSG00000231137, MDM2, ANGPTL6, ENSG00000253981, TLR6, TCP1P2, KATNBL1, CLK3, ABHD2, HAP1, KIRREL2, FGF12-AS2, IGLV11-55, FGF13,
AF240627.1, DNALI1, FLVCR1, AL133343.1, DAPK1, ALG1L8P, SARDH, INTS6L-AS1, PROB1, HOMER3, KC6, CAAP1, HSD17B10, ENSG00000260565, AC005387.2, ENSG00000152926, TBX3, RNF169, FAM193B, TRAJ55, UBL5, FDX1, NKAIN4, CCL24, CGGBP1,
AC243585.2, RNF217-AS1, MED28-DT, AL136985.2, UPK3B, LOC105378242, AC111170.1, APOB, AL008636.1, ENSG00000226952, HMGXB3, AL137802.2, DPF2, TRIP10, ATF5, RARS1, NLRP3, PYROXD2, Z97198.1, MYF5, MIR3921, MPG, NEK1, ZMYND19, AL023806.1,
ENSG00000225521, RNY1P10, ENSG00000275674, AC002480.2, NUDT1, ENSG00000265401, ERMARD, KBTBD11-OT1, PBDC1, RN7SKP21, B3GALT4, NCF4, AL008721.1, ZFHX4, PSMA2, AL450442.1, LCORL, LSM4, TRAJ48, CRIP1, ENSG00000259827, ENSG00000224144, FKBP2, E2F2, ENSG00000227953,
EIF5B, GPSM3, RPS14, ZBTB26, ZFP42, CXCR3, ZNF862, PIGZ, ENSG00000233885, CCNO, TTF2, ENSG00000259273, TRIM15, ERCC6L2, Z82243.1, NAMPT, GINS1, AC015802.4, ZNF107, GLO1, POLR1HASP, DIAPH1, COL6A5, ENSG00000111671, AL355483.2,
C19orf48P, NAMPT-AS1, LOC100506274, PSPC1, ZRANB2, LNCEGFL7OS, PIAS3, MTND4LP19, PMP22, RORB, CDH8, GJD4-AS1, MTND3P21, GNPAT, TGDS, ZNF644, NUDT16L1, AC091133.3, AC112220.2, SCRIB, TMPO, MT-TW, CTTNBP2NL, TP73-AS2, DYNC1I2,
MTCL1, ENSG00000243440, AC073657.1, MIR4688, ENSG00000253480, RNU6-179P, AL161729.2, TANK, GJA5, PLK2, RN7SL665P, FYTTD1, ENSG00000227813, TMEM120A, GRM6, SUV39H1, HLA-G, EVX1, BLVRA, MTCH2, PDE11A, KIT, NKX2-6, CR559946.1, MSX1,
LYG2, MIRLET7I, ENSG00000228665, ARSG, HIC2, MCRIP2P2, TYRO3, TMEFF2, PLXNA3, AC008966.2, ENSG00000234775, AC069222.1, KLRC2, RNA5SP478, LOC124904642, ENSG00000224570, AC011747.2, ALG14, NTNG1, TMEM51-AS1, ENSG00000248909, CPT1B, ENSG00000273654, ROBO3, KCNJ8,
RBM11, LOC124903670, ENSG00000230284, SMAD6, ENSG00000232943, AC011373.1, CST3, SUGP1, SORBS1, GNAO1, PKNOX1, ZFP64, SLC6A4, FAN1, PRMT3, ENSG00000259039, PTGER1, RPL15, SPIRE2, SYNCRIP, ATG9B, GOLT1B, SNORD105B, ENSG00000225774, IL25,
ITPKA, MRGPRX12P, IL1RN, SLC31A1, RRP7BP, KCNQ1, ENSG00000267432, KCNJ15, MIR3912, AP000894.3, JPT2, ENSG00000265750, NFAT5, AC079385.2, ZW10, HERC2, PARG, RNU6-253P, DOLPP1, LKAAEAR1, LOC124900398, FP565171.1, TOMM40L, MSH3, ENSG00000253217,
AL358333.3, MIR4525, RPS19BP1, ENSG00000278953, TUT4, LINC00619, AP003123.1, TUBB4A, HOXB3, PLA2G4A, AL035071.2, NUP210L, POFUT3, LSP1, NFIA, AL591845.1, PINLYP, TMEM108, ENSG00000236053, SLC25A37, RPS15A, PNPT1, ENSG00000255054, HCFC1, AC013451.2,
ENSG00000229693, WDR75, ZNF277, AL357078.2, MOSPD3, SUV39H2, LOC613206, TUSC3, NDUFA6, NEK3, AC124312.4, DDIT4-AS1, SMYD4, CD46P1, AS3MT, MZT2A, CARS2, AC010542.4, PPP1R1C, ZCCHC17, SLC2A8, LNCTAM34A, AL021878.2, C2orf76, ENSG00000268582,
ZCCHC9, ENSG00000199883, RPS3AP28, ART4, ATXN7L3-AS1, AIFM1, ENSG00000274396, ATP5MC3, KIF26B, YPEL4, RNU6-856P, APRT, TMEM219, MIR6129, DDX10, ALKBH1, C9orf85, RNU6-1237P, DRC1, ENSG00000186152, CCDC169, AC006238.1, EEF1E1, CACYBPP3, MAP4K2,
FOXN3-AS1, ENSG00000281079, NPM2, AL359091.3, MAP2K5, POC5, CBX1, UBP1, AL356488.2, DNAH10, ENSG00000255703, SH2B1, CDR2-DT, ARL6, ENSG00000243810, LOC100130587, AL590302.2, SUPT6H, ENSG00000272476, ENSG00000273066, MAF1, PCMT1, EI24, COMMD6, ENSG00000279377,
MOCS3, PLA2G1B, LOC124905258, ENSG00000255790, SARS1, LOC124906347, ENSG00000227653, PRRT3-AS1, DARS2, RN7SKP193, SMBD1P, BCL2L2, RPS24P4, MIR33A, WASL-DT, TUBE1, UHMK1, NUDT16-DT, ENSG00000230385, SETD2, FBXO4, TRIAP1, OBSCN, LARP4B, MIR4284,
ATF7-NPFF, IFIH1, AC125611.3, ITGA8, LOC124904668, SERPINH1, PEX3, RAB3IP, XG, SLC23A1, CSRP2, LYPLA2, IL40, BTBD3, ENSG00000224928, SPRR2D, NR1I2, MIR3173, SPDL1, MMP24OS, TCAIM, PGRMC1, AC009511.2, CD300E, S100A9,
ENSG00000258999, YAP1, PRR23A, ISYNA1, URI1, IMP4, ENSG00000274086, MCM8-AS1, TMEM178A, ENSG00000273485, BCL10, AC006449.2, ENSG00000267261, RCOR1, NKX3-1, CEP131, AC009063.1, MIR367, HOOK3, ZAP70, ENSG00000230832, LRRN2, SYNJ1, ENSG00000260572, RPL22L1,
CDHR5, RPL7L1P8, CCNK, TFRC, PCDH10-DT, ENSG00000248235, LOC124900460, RN7SKP168, HINT3, HOXA10, RN7SL253P, KBTBD6, SERPINA6, SVIL, SMARCA2, PGD, AL365361.1, ENSG00000265574, ENSG00000230438, ALDH3A2, PTPRZ1, GPER1, LOC105372988, ENSG00000273004, MT-TS1,
XXYLT1-AS2, HSDL1, SBF2-AS1, APBA2, LSR, CDH24, PFKFB2, AL136309.4, HTR3D, ENSG00000270506, RNU6-559P, POLE2, SUSD5, LNP1, DHFR2, ACTR3BP2, HYKK, RNA5SP90, ENSG00000116957, BRWD3, SP4, FBXO5, LOC124900297, AGPAT1, AC006213.2,
AC012615.2, SLC6A8, ENSG00000283515, AC018445.1, LOC124903595, RPL13P2, MTCO1P58, NEU4, UGT2A3, GLRA3, ENSG00000259339, STMN1, ENSG00000223725, ENSG00000267059, ENSG00000248050, CRYBB2, PKIG, ETNPPL, DLST, LINC02953, ENSG00000227397, CIMIP4, HNRNPA3P12, TMEM258, AC034102.3,
LRRC40, PKN2, COQ2, AL158835.2, LINC02026, MRPS30-DT, DNAL4, ERI3, PSORS1C2, TSGA13, CA1, P4HA3, AC022695.3, MST1, LDLR, R3HDM2-DT, RPP14, EEF2, AKR1C3, RBP5, ENSG00000220660, LINC01775, HLA-A, AGGF1, AC005154.4,
ZNF385C, AC008115.3, KLHL32, ENSG00000279877, ELMO1, FARS2-AS2, GNAL, HUWE1, ENSG00000124224, FLRT1, RASSF10, RABEPK, LOC100129844, AL355581.1, ZMAT5, IFT70A, IL24, ENSG00000283695, AP000781.1, FBXW9, KLF16, THAP10, LMTK1, CZIB-DT, LINC02777,
CCDC191, EXO1, ESF1, C6orf47, PRELID1P1, ENSG00000280132, H4C1, MIR203B, NTHL1, TMEM235, MYO1B, PHF7, ENSG00000223575, ZAR1L, AC074011.1, AC006482.1, CDC45, VTRNA1-2, ENSG00000250331, HERC5, PRPS1, CFAP97D1, SNORD83B, ENSG00000260036, ROBO1,
GNE, MAPKAPK5, SNORA75, SNORA25, RWDD3-DT, DDX42, OTUB1, MPO, MIR6828, NBPF11, TMEM248, HP, ASGR1, VENTX, ZNF768, ACADVL, PEX5L, AC105460.1, ENSG00000248993, H2AC17, NPHP1, PPP2R2B, GRM7, FAM228A, DEGS2,
CORO7-PAM16, ZNF223, GCNT2, ENSG00000249996, METTL21A, SLFN5, TUBB8P8, AC099541.1, KAZALD1-DT, HAUS7, PNPLA2, ZNF284, RBM12B-DT, AL031705.1, ENSG00000263453, MTHFSD, ENSG00000255916, CCDC25, PLEKHG4B, NMNAT1, PEX14, COL5A3, KMT2C, ENSG00000214161, MIR620,
AFG2A, OR4N5, RNF182, C22orf31, NAB2, ENSG00000255568, DRC12, LOC124903852, TRBV27, AC093915.1, SRRM3, RNA5-8SP2, SKIDA1, LRP2, AC091212.1, ARHGAP44-AS1, C16orf86, AC068205.2, ENSG00000239503, RBM20, AC092849.2, IST1, ENSG00000260479, ENSG00000178882, SYTL4,
NR2F1, SMC3, DRC7, ZKSCAN3, HPDL, WWC2, PEX11A, SPATA31G1, LGALS3, RN7SL164P, CCDC80, CCDC149, VGF, RNU6-155P, LOC105372061, SNAP25-AS1, ENSG00000254119, SSTR5-AS1, ENSG00000233511, TRMT2A, ENSG00000253227, ENSG00000279237, ENAM, SDHAP3, AMN,
ZFAS1, GNB1L, HERC4, LINC03152, AL356414.1, ENSG00000233098, MIR6841, CCDC167, PACS1, LINC00348, SYN2, ENSG00000261202, TENT4B, ENSG00000271793, LINC01089, ITPRID1, NR1D1, CRACDL, PCMTD1, AC044798.1, TNFSF12, RPL9P17, DTX1, SNORD36B, RNU6-1326P,
PIGT, MIR5094, GUF1, OR4K3, SLC4A7, PLPP2, SNORD14E, PHF6, NCEH1, IL6R, SLC25A31, ENSG00000225067, RNU6-826P, RNU6-174P, CYSTM1, SPCS3, H2AC9P, ASCC3, VPS11, AL110503.1, GADL1, C2CD2L, REX1BD, SEPTIN3, AL445123.1,
PTGDR, HIGD1C, ZNF646, AL136181.1, DYNC2H1, AC079031.1, NFE2L3, LINC01637, AL450468.1, PPP1R7, TIAM2, AP005482.2, TRIR, RAPGEF3, CNGA1, MFSD6, ZKSCAN2, ENSG00000249406, TSSC4, ZNF774, A2ML1, BTG2, RHBDD2, TXNL4B, REPIN1-AS1,
DDX39B-AS1, ZNF398, RPS18, UBALD1, CNOT6L, ZNF766, NRARP, SRI-AS1, ZNF552, FAM76B, IGSF23, ENSG00000279121, PROSER1, CFAP77, ZNF747, CCDC3, LOC124904582, DGAT2-DT, ENSG00000229093, PARVG, PEA15, HECTD2, CASZ1, CBLB, DOK4,
LOC124901509, CXADR, ENSG00000279539, ART1, ENSG00000261606, RDXP1, CYP39A1, RNU6-40P, HELB, CMC4, SPOPL, AC006947.1, LMF2, ELF2, CFAP100, MDGA1, PTBP3, HSBP1L1, CHCT1, ENSG00000228750, AC099499.1, COG7, ENSG00000234821, SLC2A4RG, AL050402.1,
PRDM11, PNLDC1, MZT1, SLC15A2, ENSG00000225914, MMEL1, RNU1-58P, XAF1, ZSCAN1, MIR6772, APOBEC4, AC006065.4, IFI30, CXCL8, LONP2, ACSL5, ENSG00000254363, SLC16A11, ENSG00000272282, AC018832.1, AL606760.2, ZNF252P, LINC02944, ENSG00000267359, RPL4,
WASF3, PLPP4, MUC19, DDX18, SUCLA2-AS1, MGAT2, AC067956.1, AL731577.2, STAB1, MS4A14, BRI3, SLC6A12, EFHC1, PELATON, AL391704.1, ENSG00000279656, MRNIP, ANKRD30BL, PLA2R1, POLR2J, CCNY, SNORA7A, AP003469.3, AC005618.2, TMX2-CTNND1,
RPL37, IGHV4-4, MEX3C, OR8D4, DISP2, STX12, ENSG00000217539, APBB2, LINC02739, TIAL1, ZNF785, LAMA3, ENSG00000265593, GALNT7, NAPB, RAB3IL1, TAS1R1, RBM24, ENSG00000234678, EMC1, ZBED1, STAMBPL1, RPL37A, ENSG00000235988, ENSG00000261717,
FAM89A, SPATA24, GLA, OTUD7B, RAB5A, GTSE1, PTPN6, ANKRD1, RPL39, RN7SKP197, COL23A1, FAM221A, ENSG00000273571, ENSG00000230400, CDH6, THOC3, AJAP1, TMCC3, PTCH2, MRPS18C, FGF3, EPB41L5, PPM1M, PATE1, PCM1,
QRICH2, GALT, AL162386.2, SYS1-DBNDD2, NUBP1, GPR162, ENSG00000230428, SLC35F5, ANKS1B, AHCYL2, CACNG5, NOTCH2NLA, ENSG00000229204, ORAI1, AC018761.2, AP001476.2, LINC01829, AC027031.1, ENSG00000267592, AC243829.1, ZNF268, AC083862.2, ENSG00000267385, MIR219A2HG, UHRF2,
PINX1, AL049775.3, MYH10, LINC02980, FUT7, MIR6781, SKP1, TYW1B, ENSG00000151067, CD2BP2, KAT2A, ZP1, ENSG00000280079, AL133279.2, UQCC2, AKAP8, JCAD, AL645924.1, PPM1H, SSC5D, AC125494.1, RPL34P29, ENSG00000279444, EMBP1, GEMIN8,
MOGAT3, ENSG00000237331, EZH1, GUCY1A2, SLC12A9-AS1, SETBP1-DT, ENSG00000232104, SRP72, ENSG00000263013, RNU4-49P, RSAD1, RWDD1, ZNF783, ENSG00000258271, BCDIN3D-AS1, TMEM126B, PLAT, MIR3646, HYCC2, WDR87, APOL1, MYO1A, C9, FBXL20, COL19A1,
MIR486-1, AL020996.1, CRYGD, HENMT1, POGK, LINC02104, BTBD10P1, ENSG00000259925, AHI1, IFT54, GPD1L, RMND1, VPS54, TMEM245, H3P33, PDXP-DT, LINC02010, BCRP8, AC007216.2, CDK2AP1, ENSG00000272721, SCMH1-DT, SRSF7, HILPDA-AS1, ENSG00000280269,
DUS2, MIR6830, PPP1R11, ENSG00000224594, MIR422A, FLVCR1-DT, MANF, ENSG00000248161, ERCC6L2-AS1, C1orf56, UAP1L1, ENSG00000236176, ENSG00000137843, LYAR, EPHA4, ENSG00000230526, FKRP, DNAJB4, HCN1, HACD2, ARL6IP5, SLC8A3, ENSG00000235083, MRPL55, ENSG00000280416,
NEURL1, RAB6C, NFATC2IP, ENSG00000233455, LOC101927143, COQ6, VWCE, RPL7P35, ENSG00000259205, TLX1, COPS7B, KIFAP3, FAS, RNU6-1056P, MIR4659B, ENSG00000260475, LAMB1, MIR4487, NUP133, ENSG00000280170, CYP3A51P, PLCB3, BRD8, ZNF431, SH3BP5-AS1,
EOGT, VAMP7, ENSG00000249743, ENSG00000269118, PLAAT3, C9orf47, MIR6893, ENSG00000267778, TMEM95, ZNF530, SNORA70, AC108025.1, ZBED2, IGFBP4, RPL29P34, OR51B8P, ENSG00000228238, KPNA1, HTR3B, NDUFB4P2, PDXDC2P-NPIPB14P, ABHD6, OR8X1P, FAM135B, AC012615.5,
CREB3L1, ZNF865, BOD1, EIF2B2, THAP7, ENSG00000233683, AC026741.1, ENSG00000258982, CTBP1-AS, FGF8, LINC01264, HS3ST5, HMGB2, EMX2OS, SYNPO2L, FMC1, LANCL2, RPN1, PRKN, BPIFB4, TMED3, LINC02253, COX15, CRYZL1, P2RX6,
LINC02175, ENSG00000213212, TERF2, ADCK1, PIGU, MVB12B, MRPS23, AK9, LCT, AL138899.1, ENSG00000231236, RNF44, ENSG00000232983, THAP12P3, AC084018.1, PALLD, MIR3150BHG, LONRF3, KIAA0087, ZNF426-DT, RFX2, HMGB3P29, LOC100506474, ABHD17C, AL157392.5,
ENSG00000213790, LIN7B, MT-ND4, COP1, C19orf38, SFSWAP, CLN5, AARD, ENTR1, ENSG00000281741, STAM2, RASGRP2, SNHG29, DUOX2, EXOSC9, ENSG00000224466, SPHK1, AC106795.3, RNVU1-26, MBL1P, AC021491.1, CIB1, ENSG00000225387, ALG10, AC087897.2,
SKI, ENSG00000274836, SMPD3, RADIL, ABI2, RAB25, ENSG00000237092, ENSG00000269505, FIRRM, LINC02860, SLC35F3, ATPSCKMT, HR, PDZPH1P, CRPPA-AS1, ENSG00000223787, RN7SL645P, COQ7-DT, COPB2-DT, SNORD51, ENSG00000252839, TRAJ7, ZNF624, ENSG00000274310, NLN,
VWA8-AS1, ENSG00000261557, LHFPL5, GOLGA8R, AL049536.1, PCA3, ENSG00000229358, TMEM86B, ZNF512, JAML, CRYL1, CFAP46, ASCL5, ENSG00000180385, SYNGR3, CELF5, ENSG00000280406, IL17RC, ADAP2, TM4SF19-AS1, MYL12-AS1, RNA5SP528, AP001893.3, MCTS1, ATF6-DT,
TMEM14A, ZMAT2, HADHA, MNDA, SCG2, A2M-AS1, ENSG00000239736, GOT2, CEP63, ENSG00000267712, AC245884.8, ENSG00000259586, AC009812.1, ENSG00000228404, MIR154, AC010198.1, PRANCR, AC025766.1, RNU12, AL033379.1, LEFTY2, TOX-DT, LOC112268276, ENSG00000256632, GLUL,
TRMT10B, CCDC142, GPRIN2, RN7SKP114, SNX20, ENSG00000272663, SNORD45C, MIR3160-1, RNU5E-6P, DRC10, CDK9, RFWD3, NAV2-AS4, TRAM2-AS1, PJA2, ENSG00000175841, EVA1B, CTNNBL1, DST, MAEA, LAT2, ENSG00000258051, CRISPLD1, ITGA2, GSC,
SIGLEC6, ENSG00000217801, AGO4, RNU6-666P, AF230666.2, GNAI3, ENSG00000230409, ENSG00000242136, ENSG00000259053, AC097372.1, ATXN2, PIGW, MIR4522, ZNF827, CKLF-CMTM1, VDAC3, AP3M1, ATP11A, HNMT, LOC100419839, DAB1, AC002091.1, POU2AF1, PSMB8, ENSG00000267487,
ENSG00000232542, SOD2, ANO4, RNY3P10, DUSP4, AC016831.1, MPZL2, LINC01217, USP7, LOC124901020, RPL12P8, RNA5SP280, NEUROG1, LOC100421808, ATE1, CDK18, PPID, LY6G6F, Vault-3, PELI2, LSM6, LINC01492, ENSG00000278180, GARIN5A, AC027279.2,
AP005901.2, SMG8, HSPG2, BLTP3B, VEGFB, LOC100420403, GABARAPL2, ARCN1, CDA, AC091946.1, TGIF2, AC007879.3, LARGE1, PRKAG3, ENSG00000260302, LINC01859, SNORA16B, AC008735.1, UGP2, UBTD1, PILRA, RN7SL832P, ENSG00000270708, HLA-DRA, GPR65,
ZBED4, Z98752.4, SPIB, EBP, AL031600.2, AC009560.1, NDUFB7, TMEM14B-DT, PPP3CC, ENSG00000242308, KCNS3, RN7SKP210, DCLK3, AL592166.1, ENSG00000260837, SPMAP2, CD68, ATP6V1F, COX6CP15, GDE1, H3P42, ENSG00000178081, MIR30C1, FOXA3, H2AZ2-DT,
DNTTIP1, KRT8P3, ENSG00000251161, AP001094.2, AC107079.1, ERBB3, ENSG00000213026, ENSG00000256311, DRG2, ENSG00000235020, RBMS3-AS3, LINC01730, TRGJP1, CISD2, CLDN6, ERC1, AC233309.1, ITIH4, RNU4ATAC, ENSG00000203546, SNORD102, UQCRH, COQ9, TUBB3, RN7SL275P,
MGST2, ECSIT, OR2T4, SNORD24, ZNF582-DT, STXBP5L, CNBD2, MIR550A3, ENSG00000283342, FXYD5, SSR2, WNT2B, ENSG00000268230, STXBP5-AS1, RUNDC3A, PDE4C, ZNF146, ZNF474, RRP12, IGLV7-46, AC128709.1, ENSG00000233108, FAM149A, BICC1, AC010468.2,
ZBTB38, SFTPC, TOGARAM1, MIGA2, RGS1, CCDC42, RN7SL629P, SAMD10, ENSG00000254192, CDC40, PIP4P1, RN7SL221P, SGSM1, AC069280.1, VPS51P4, FBXW7, TRAPPC9, UTP3, ENY2, SLC6A1, COQ4, ELAC2, PTBP1, ENSG00000263620, ENSG00000275613,
C3orf70, IL20RB, PPOX, PCSK6, PHF21A, NUTM2A-AS1, ENSG00000278948, AL109976.1, MTCO2P31, ENSG00000269580, C1orf50, LINC01275, ENSG00000259265, SRPRB, AC069285.2, ENSG00000159239, PIGUP1, ENSG00000177337, ANXA1, RPL34P10, SELENON, UTP6, RAB11FIP4, LOC100128770, NRROS,
GZMM, TCN1, MROH6, LOC101928881, LINC01611, ENSG00000257198, AC243960.1, TMEM62, B3GALT1-AS1, MIR6083, ZNF251, S1PR1, MIR6072, FXYD2, COL16A1, AC012485.1, HARS2, LOC124900537, ENSG00000257137, MBOAT2, ENSG00000279538, MRPS15P1, ZNF253, CKAP2, IL21R-AS1,
PLAGL2, RN7SL728P, C2CD4A, LOC101929536, DTX3L, AC004771.4, ENSG00000257477, ZKSCAN1, ZNF780B, ST13P15, RNU6-1128P, PRRT3, MON2, LOC124905013, KDF1, PPP1R42, VN2R10P, RCAN3, MIR1258, CCDC90B, AC019349.1, SIGLEC1, ADI1, CSTF1, TERB2,
SH3GL1, COQ8B, AC005703.1, ENSG00000271086, SLC30A10, CASK, RTL8C, ENSG00000271498, AC008897.2, ATP6V1H, SPCS2, AF213884.3, MIRLET7A1, CD96, ENSG00000229751, SERPINB5, SPTY2D1, CRBN, AL512598.1, ENSG00000248120, ENSG00000279806, MCU, ENSG00000253553, TIPE2, LRRC28,
DIRAS1, RN7SL817P, TPCN2, MYRFL, DOCK10, ASL, AL356740.3, URGCP, ZNF510, ARL9, TTK, LOC102723566, MIR539, FAF2, AC009097.2, ENSG00000234383, WWTR1-AS1, PCMTD2, WWOX-AS2, DCDC2, LINC01972, MAFK, RPL36AL, ENSG00000260608, PLD1,
SLC25A22, TRIM40, ENSG00000215812, ZCWPW1, LAPTM4A, FOXN3-AS2, ADGRG1, ADIPOR1, SNX17, TTC41P, IMMT, ST18, CD53, KRT80, ATP5IF1, ENSG00000279609, PHYH, ENSG00000213016, RNA5SP194, GIHCG, RNF216P1, CCIN, ENSG00000269516, CCDC57, LOC100419356,
ENSG00000249551, EVPL, SLC18A1, MEA1, ENSG00000281273, CNEP1R1, LOC100421465, SYAP1, SOS1, HOXA10-AS, NHLRC4, MIR6124, RPL34-DT, PCTP, LRIG2-DT, LINC01732, GTPBP3, SNORA40B, TBK1, ZNF14, ZNHIT2, INF2, FLJ16779, PPP1R2B, AL135937.1,
AC004771.3, AC100775.1, LOC105379292, SLC7A13, DDR2, CILP, LINC02728, EPAS1, ENSG00000255606, ENSG00000253144, RHEB, ENSG00000274167, SNAPC3, LLGL2, ZNF585B, AC021188.1, HMGB1P33, DMKN, ATF4, DGKG, ZNF56P, ENSG00000225779, MYO7A, EIF4E3, CBY1,
BLID, SMIM2-AS1, ENSG00000238266, SLC7A7, MORC2, AGAP6, TRIM5, CNTF, ZNF329, RN7SL444P, BNIP3P16, ENSG00000271918, RNU5A-8P, AC026726.1, OSTC, ENSG00000249006, EMC10, PEBP4-AS1, H3P11, C11orf40, SACK1H, TTL, CNMD, SNORA68, SSC4D,
ENSG00000235316, PSMB1, HKDC1, CD99P1, RNU6-638P, SLC35C1, SNRNP48, INTS11, NXPH4, NTAQ1, ARHGAP27, SRSF1, AL121906.1, NFKB2, ENSG00000262488, UBE4A, ENSG00000198788, ENSG00000236405, ZNF730, AC138466.1, LOC101928596, ENSG00000204872, POLR2L, UPP2, ENSG00000259117,
ENSG00000270992, SLC12A5, CHRNB1, RPP21, NRSN2, PDE3B, ENSG00000228998, ENSG00000261886, CD28, AC087501.4, AQP3, AL079307.2, ZNF324, NCDN, TMEM72, CRYGS, ENSG00000205361, ZNF784, STK38, MTCO3P38, VSIG2, DLGAP4-AS1, ENSG00000225407, LOC124902847, TMEM132D,
AC110285.5, LINC01022, ENSG00000279459, CHAT, ADORA1, IFNAR1, MAPKAPK5-AS1, ELOVL2, NLRP1, CRADD, NKD1, TIMM13, ENSG00000235159, XPO1, AC026401.3, GLB1L, SIGMAR1, TNRC18, ACSM5, RPL22, PARP4, LOC400622, NAP1L1, ENSG00000279584, NFATC2,
AC145285.3, TBC1D9-AS1, AL590560.2, TPST2, ENSG00000125695, XRN2, ENSG00000148362, TSG101, CT70, TWF2-DT, CYP3A137P, UMODL1, JADE1, THEM5, RNU6-437P, MINDY1, IFITM2, SHC3, AC027808.2, MIR663B, SETD1A, MIR5683, OVOL2, ENSG00000213177, ENSG00000257622,
UFSP1, AC004156.1, TMA16, EXOC1L, MIR1255B1, ENSG00000254313, DERL2, AC105393.1, ZNF678, SLC35A4, MRI1, FGD5-AS1, RAD1, SF3B4, SLC25A27, PPP6R1, SDCBP2-AS1, ENSG00000141979, CTCF, KIAA1586, SULT1A1, FBL, PLEKHN1, OR2Q1P, AL669970.2,
VIPR2, MYO10, ENSG00000175170, AF129408.1, SMARCAD1-DT, NMD3, MYH11, ENSG00000241318, LINC01777, ENSG00000250910, ACY3, EPHB6, ENSG00000258647, SPRYD7, DYNLT5, RNU4-22P, IGHV3-16, LOC100421165, PI4KA, YPEL3-DT, CNGA3, AC025580.3, LOC100506444, TMEM35B, TXN2,
ASPNAT, CAPZB, AC126763.1, SRRM1, SLC34A1, ENSG00000272356, SCARNA1, RNY4P34, AC003666.1, ZNF439, GIMAP8, FANCL, ENSG00000226117, AP002770.1, FUNDC2, RPS27AP4, ENSG00000236936, AC009309.1, COL24A1, BTBD18, PIAS1, MIR4672, CPLANE2, KDELR1, LOC124901051,
ABCC5, SNORD127, UMLILO, AL445685.1, DNAH1, LOC100419046, CCDC160, ACYP1, MS4A13, MRGBP, ENSG00000237423, MRPL20, AC093157.2, ENSG00000259171, CAPG, EEF1B2, ODF1, MLLT6, SORCS2, GORAB, TTC39B, DNAJB1, CYP26B1, TM4SF1, RFX3,
SPOCD1, TLCD4, TRGV1, BCAP31, RN7SL471P, SARNP, PDLIM5, NIBAN1, MOB3B, NDRG1, ENSG00000224700, CREB3L2, ENSG00000218018, ULBP2, PKDREJ, TFDP2, CASP3, ENSG00000226668, ACVRL1, CIMIP6, TMEM120B, CIAPIN1, PRKY, TENM4-AS1, KCNH5,
HYI, ENSG00000214875, CPD, HSD11B2, BEAN1, IFT52, LOC105371734, SPINT2, SEMA4G, GRHL2-DT, PAM, NIM1K, MIR6133, AC009163.7, SWT1, PPIL6, MIER2, AC099567.1, UBC, ERICH2, ENSG00000250913, SNORD58A, AC026770.1, SIRAL2, AP002761.2,
CDK5R2, AC114271.1, LETMD1, RNF144B, ENSG00000282218, DIS3, DDX23, ENSG00000249669, CLU, NANOS3, ENSG00000279735, ARHGEF9, ENSG00000232467, UBE2R2, ME2, RNASEH2C, CPSF7, AC012615.4, DGKD, RAVER2, ENSG00000280160, TIMM10, ITGA5, ECI2-DT, EFCAB6,
GKAP1, AL035696.1, AC004917.1, AP001269.4, TUNAR, TET2, CDKL1, ME3, DBF4B, BARHL2, GDI1, ENSG00000233008, IL23R, NLRC5, ENSG00000283563, DHX34, AC017076.1, MTCO1P20, NPAP1, RPL32, TNRC6A, RABGAP1L, ENSG00000221891, RGS3, CCDC39-AS1,
MIR146B, CNKSR3, MIR155HG, HMMR, AGMO, ENSG00000250488, TRAPPC4, ZNF596, S100A3, ENSG00000269385, MIPOL1, ENSG00000265472, CHMP1B, ENSG00000239263, FREM3, GBX1, CNST, MREG, FERMT3, MRPS9, FBXO28, BAZ2B, BFSP2-AS1, MIR3142HG, RPL17P21,
AC068473.5, NFATC1, ZBED8L, RPS17, DYSF, MIR6782, PROK2, AL109811.4, CIDECP1, REXO5, SOWAHC, RNA5SP517, CRCP, KRR1, DPAGT1, TMEM186, ADAMTS16-DT, ANGPTL7, AP001437.1, ENSG00000168852, CUL4A, CHIAP1, RTN2, FGGY, ARHGEF10,
SPMAP2L, TMPO-AS1, MIR6877, ADAMTS15, LOC105374328, PNKP, PDPR2P, AC127496.2, ACKR1, ADIRF, ZNF266, PEPD, TMEM256P2, USP42, SMIM22, ENSG00000279699, MIR153-1, TMSB10, C3AR1, NIPSNAP3B, ENSG00000236712, TBX18, RNU6ATAC39P, ENSG00000279716, RNU1-140P,
PTGER2, CLECL1P, HSCB, LEMD3, ENSG00000238164, ENSG00000234705, ADPRS, PLBD2, ENSG00000231743, MT-TE, PGGT1B, TAGLN2P2, CKLF, HOXD1, IGKV2-30, RNA5SP117, ENSG00000274397, ENSG00000258384, XKR8, PTPRF, AC092143.2, RNU6-678P, SNX10-AS1, TBC1D8, RNLS,
LIPC-AS1, ENSG00000224632, SNORD111, ARHGEF18, RNU6-269P, RNA5SP96, ENSG00000266282, MX1, SRSF11, C8orf90, AC093725.1, ENSG00000226554, OR6C6, MIR4466, PEX39, MOAP1, PTPRE, ENSG00000259608, RUSC1-AS1, SPACA3, TMTC4, MILIP, MTX2, IGBP1, TYRP1,
ENSG00000244490, ENSG00000259699, ID3, LINC00210, HACD3, MCEE, AL663074.1, COPS5, CERS6, PHIP, C3orf52, AC024909.1, MOV10L1, LRRIQ3, TFEB, KCNN2, KRT86, SDE2, PPP1R15B, NDUFC2, IFI27, KDM1A, AC108037.1, RGS7BP, ENDOV,
AOAH, APOC3, RPS29P19, ENG, AACS, AL050343.3, ERICH6-AS1, ATF1, WIPI2, RFX8, RPS2, ENSG00000280200, LINC02882, ENSG00000250600, HID1, AL358933.1, ENSG00000226472, AL133342.1, PKD1, TLE6, ENSG00000246334, FOSL1, NUDT3, EIF4E, LOC124902178,
DIDO1, LGALS8-AS1, H1-0, SP6, NSMCE1, GVQW3, ENSG00000213197, SCAT1, SGTB, CHKB, HASPIN, PTH1R, USP53, RNU6-1198P, NTN1, SLF1, CUL5, RHOBTB2, CTR9, ENSG00000239763, C1orf52, AC006027.1, ENSG00000280333, NOLC1, LINC03009,
KRTAP5-14P, ZNF175, GPD2, EN1, KLHL28, AC009803.2, AF129075.2, SNORA44, ARHGDIA, CHST10, ARHGEF38-IT1, RNU6-463P, DPP3, SNTB2, AL512625.2, NCK1, RNU6-813P, CHD1L, TIMM17A, AC093484.4, LRRC75B, PCNP, MARVELD1, CXXC1P1, LY75,
ENSG00000224441, ENSG00000150526, POMP, GP1BA, TLDC2, KLRG1, LOC105374235, DRD4, XTBD1, TIFA, ENSG00000266929, CNDP1, KDM3A, AC005332.4, CHST3, CFAP126, GRK4, DOK5, CCL3-AS1, MIR3189, LOC124900306, AC090206.1, IGLVIV-65, SACK1B, RNVU1-28,
RN7SL241P, ENSG00000205464, HOXB-AS1, MGME1, LOC102724159, AC019103.1, ENSG00000249084, INPP5K, ENSG00000277572, LOC100287148, ENSG00000250522, CHCHD6, ENSG00000279689, SLC35G1, MIR6131, ZNF790-AS1, ANKIB1, HHIPL2, DIO1, LRRC7-AS1, ZNF25, UGDH-AS1, LOC122526780, TAGLN, AC092376.1,
CCNB3, SEMA6A, LINC01040, STEAP1, ENSG00000279017, MINCR, LINC02387, ENSG00000253421, AL139022.2, TIPE1, QTMAN, ZDHHC8, CEP112, RPL19, CRYM, TNKS2-DT, AC092139.1, BIN2, ENSG00000227799, TMEM268, ENSG00000254067, SPEM3, STRADB, IQCF4P, WWOX,
LINC01871, ENSG00000279348, ENSG00000279136, MED12L, IL7R, ENSG00000203616, LINC01229, RBM15B, CERK, ENSG00000229097, FBLIM1, TATDN1, AL512652.1, MMRN2, USP38-DT, RALA, NEPRO-AS1, PTPRM, ENSG00000259228, RNF39, LCP2, RASL11B, SNRNP70, OPA3, GABRG2,
MBIP, AC010654.1, KCNJ5, LOC100652758, MTDH, FXR2, IZUMO1, ENSG00000244879, CLIP4, TM4SF5, BFSP1, USP40, AL035078.3, SPRYD3, MSMO1, ERAP2, NDUFV2-AS1, NR2C2, SNORA73B, EHD3, LOC101928053, C3orf38, AHNAK2, FADS1, TANGO2,
AL359792.1, PPT1, LINC01954, CHDH, MIR760, ALDH1L1, ENSG00000256346, ARL14, WNT10B, AC117498.1, MED26, ARHGAP19-SLIT1, ENSG00000276528, RAB5B, ADAMTS12, MYRF, MAPDA, AL137071.1, RNA5SP349, SBF1, ARRB2, ENSG00000260148, NSMCE3, PEX26, AC093788.1,
MTMR11, PPFIA1, NOS3, ZNF821, AC073912.1, AL513285.1, FAM110A, MTRF1L, LTB, ASB10, LINC01428, OR4K11P, MAPK6-DT, ZMIZ2, FAM86B2, FTSJ1, SYCE2, IGFBP6, PPP1R18, ENSG00000213393, C2CD3, ENSG00000235420, ENSG00000260173, SLC27A1, STT3B,
ENSG00000184068, ENSG00000268434, ENSG00000267321, ENSG00000213205, INO80D, HSPD1, TMEM255B, ENSG00000258230, MIR4435-2HG, SLC9B2, AC079328.2, AC069209.1, PSENEN, CFAP90, ENSG00000111850, PPP2R1B, HNRNPH2, ENSG00000249257, MCAM, CREB3L3, ACHE, RNU4-53P, COL14A1, METTL13, ADAMTSL1,
ENSG00000266202, MIR9-1HG, IL19, PAFAH1B1, ZNF589, CEP120, ENSG00000279366, HMGCS2, OR5B3, AL583722.2, LINC01416, ANKRD30A, ICAM4-AS1, PAF1, RPL21P83, MIR4306, NDUFC1, HSPA1A, ENSG00000259983, AC053503.5, MPL, UQCRB-AS1, UNC45A, CTDSP1, ENSG00000272994,
IRGC, RBM15-AS1, TMEM59, HOXB-AS3, HNRNPA0, RPL27P3, EFNA4, KLHL7, CNOT12, ABCA5, C15orf61, HDAC10, RNU2-15P, UPB1, DGCR2, PTPN5, HNRNPK, KLHL36, LINC00189, SLCO3A1, MAT1A, AC022382.1, MPC1, TNFAIP2, MAPK8IP1,
TRAM1, MELK, LY6G5C, PREP-AS1, PRSS16, C11orf21, ENSG00000279650, ZNF333, ADAMTS6, LOC124900428, RNF19B, AC027682.3, ANKRD10, ENSG00000274259, AC025423.1, SPATA41, BRME1, TBPL2, ENSG00000276514, ZNF789, MSS51, TPM1, SORL1-AS1, DNTTIP2, ALDH7A1P1,
FMO3, LCP1, MTHFD1L, MMP25, COMTD1, SNX30-DT, FAM234B, SNORD101, ENSG00000243766, ABCB8, CRELD2, AKR1C2, ENSG00000260265, ENSG00000229497, GLIS2-AS1, ETHE1, ZFAND2A-DT, EHF, ZNF136, ENSG00000280003, IGHV1-46, ENSG00000236165, AC005944.1, MIR4513, WWC3
